Organism: Homo sapiens
Source: Enrichr library lncHUB lncRNA Co-Expression
Set type: genes whose expression correlates most with the named gene across public RNA-seq samples
Resource: https://amp.pharm.mssm.edu/lnchub/

Genes (100):
ABCC4, ADAMTSL1, AIDA, ALKBH2, AP2S1, ARHGAP6, ARHGDIG, ATP5F1D, BANK1, C19orf48P, CAMKK2, CCDC85B, DPH5, EBPL, ECSIT, EEF1A2, EEF1G, EEF2, FAM117B, FAM3B, FECH, FOLH1, FRG2, FRG2B, FRG2C,
GATD3B, GLRX2, H2AC25, H3C6, HACD2, HOXA10, HOXB13, IMPDH2, MATK, MCCC2, MRPL41, MTARC1, NAALADL2, NDUFAF2, NDUFB10, NDUFV3, NEU3, NSMCE1, NTNG1, OR2M4, OR4A15, OR5M8, PDE9A, PEX6, PLPP5,
POTEB3, PRAC1, PRIM2, PRMT6, RAB4A, RAC3, RACK1, RHOU, RLN1, RNF41, RPL11, RPL12, RPL13A, RPL17, RPL18, RPL21, RPL3, RPL31, RPL32, RPL36, RPL7, RPL7A, RPL9, RPS13, RPS15,
RPS19, RPS9, RWDD2A, SERPINB6, SFXN4, SIM2, SMDT1, SMS, SS18L2, ST18, STARD3NL, STEAP1, TBL1Y, TEX29, THOP1, TIMM13, TIMM9, TMEFF2, TMEM158, TMPRSS2, TREX1, TRPM8, TXNRD2, WDR46, YBEY

Gene list: LINC02342
